# Top 500 up genes for SARS-CoV-2 infection in Rhesus macaques at Group 1 dose in Bronchoalveolar Lavage at 14 DPI from GSE156701

Organism: Homo sapiens
Source: Enrichr library COVID-19 Related Gene Sets 2021
Set type: gene sets from coronavirus studies: infection signatures, host interactors and screen hits
Resource: https://maayanlab.cloud/covid19/

Genes (464):
AADAC, ABCA3, ABCC1, ABCC10, ABCC5, ABCD4, ACSM4, ACTL7B, ADARB2, AGO4, ALDH1L1, ALOX15B, ALOXE3, ANGPTL4, ANKRD29, ANXA10, APBA1, AQP4, AQP5, ARAP3, ARHGDIG, ARHGEF40, ARRDC3, ASS1, ATF7IP,
ATOSA, ATR, ATRN, AVIL, AZU1, B3GNT9, BAIAP3, BCL2L11, BCR, BLOC1S3, BMP1, BPIFA1, BTBD9, C3, C7, CACNA1E, CACNB1, CAGE1, CAMKK1, CAV1, CCDC80, CCDC87, CCKBR, CD160, CD7,
CDC14A, CDC20B, CDH15, CDH24, CDH3, CDK5RAP1, CDK6, CDYL2, CEACAM5, CENPT, CGA, CHFR, CHRNA3, CHST1, CHST10, CHST7, CIMIP4, CLCA2, CLCN6, CLDN5, CLSTN1, CMKLR1, CNGA4, CNIH2, CNNM4,
COCH, COL12A1, COL14A1, COL15A1, COL1A1, COL1A2, COL20A1, COL27A1, COL3A1, COL6A3, COL7A1, COL9A3, CORO6, CPAP, CPOX, CUX1, CXCL12, CYBRD1, CYP2D6, CYP2U1, DACT2, DACT3, DENND3, DEPDC5, DERL3,
DGKQ, DISC1, DKK3, DLG1, DLG4, DNAJC1, DNAJC10, DNM1, DOCK5, DQX1, DTX1, DTX2, DUOXA1, E2F7, EEF2K, EFEMP2, EGFL8, ELF5, ELMOD1, EMILIN1, ERC1, ERI2, ERLN, ERN1, ERP27,
EVA1B, EVC2, FABP2, FAM171A1, FANCA, FANCC, FANCI, FBLN1, FBXO40, FBXO41, FER1L5, FGD6, FGF9, FKBP10, FLRT2, FLT3, FOXN4, FPR3, FREM1, FRMD8, FSTL3, FUT2, GABRP, GALNT10, GALNT7,
GAN, GAST, GCLC, GIMAP1-GIMAP5, GIPC2, GJA1, GJB1, GJB2, GLDN, GLI3, GNAQ, GNLY, GP2, GPR157, GPR161, GPR33, GPR63, GPRC5A, GRAMD4, GREM1, GRIN3B, GUCY1A2, GZMA, HEATR4, HEATR5A,
HEYL, HGF, HHIPL1, HMCN1, HR, HSD17B13, HSF4, HTRA1, HTRA3, IGFBP1, IGFBP3, IGFBP7, IGSF9B, IL17REL, IRGC, ITGA2, ITGA8, ITGA9, ITGAD, ITGAE, JAKMIP3, JARID2, KALRN, KANK2, KANSL3,
KCNK13, KDM4C, KDM5C, KIF7, KLHL3, KLHL5, KLK11, KNTC1, KRABD1, KRT17, KRT24, LAMA3, LAMB2, LAMB4, LAMC1, LAMC3, LAYN, LGALS12, LIPG, LIPN, LOXL1, LOXL4, LPCAT1, LPO, LRCH3,
LRP11, LRP8, LRRN4, LUM, LZTR1, MAMDC2, MAMSTR, MAP7D2, MAPKBP1, MARCKSL1, MAST1, MEGF11, MFAP2, MFAP4, MMP11, MN1, MOXD1, MPDZ, MPO, MPP3, MTCL2, MTSS1, MUC12, MXRA8, MYO18A,
MYO3B, MZB1, NAP1L3, NAPSA, NAT8, NCAM1, NCAPD3, NGFR, NHSL1, NKX2-8, NLRC3, NLRP2, NOTCH3, NPC1L1, NPR1, NPR2, NR2E1, NRCAM, NREP, NRG1, NT5DC2, NUP210, OLFML2A, OLFML2B, OPHN1,
OPN3, OR52B6, OR6B2, P2RX1, PACSIN1, PADI1, PADI2, PADI3, PAGE2B, PATE2, PCDHGA3, PDE4D, PDE7A, PDGFB, PDIA2, PDPN, PDZRN3, PHKA1, PITPNM2, PKP1, PLA2R1, PLCL1, PLD3, PLEKHA1, PLEKHG3,
PLXNA2, PLXNA3, PLXNC1, PODN, POMGNT1, POPDC1, PPFIBP2, PPM1H, PPP1R3G, PPT2, PRKCG, PRR22, PRRX2, PRSS53, PRX, PSAT1, PTGER1, PYROXD2, RADIL, RASA4, RBP1, RCAN2, RCCD1, REC8, RNASE3,
RNF112, RNF215, RPRML, RPS15A, RUNX2, S1PR5, SAPCD2, SBF2, SCIN, SDC1, SEMA3A, SEMA3B, SEMA4C, SEMA5A, SEMA6C, SERPINH1, SFRP4, SGPL1, SH2D6, SH3RF3, SHISA2, SIGLEC1, SIGLEC14, SLC11A2, SLC16A1,
SLC16A12, SLC1A3, SLC22A3, SLC22A31, SLC23A2, SLC24A3, SLC25A51, SLC27A3, SLC27A4, SLC28A1, SLC2A7, SLC35G1, SLC36A1, SLC38A5, SLC43A1, SLC43A2, SLC46A2, SLC7A4, SLC9A5, SMPD3, SMYD1, SOAT1, SOCS6, SP5, SPARC,
SPINK1, SRGAP3, STAB1, STIM1, SV2B, SYN3, SYNJ1, SYT3, SYT5, TARBP1, TAS1R1, TBC1D24, TBC1D8, TCFL5, TCN2, TDRD6, TDRD9, TECPR1, TEK, TGFB2, TGM4, TIMP3, TINAGL1, TLE4, TM4SF1,
TM6SF2, TMED3, TMEM117, TMEM135, TMEM169, TMEM176A, TMEM176B, TMEM184B, TMEM190, TMEM255A, TMEM26, TMEM74B, TMIE, TMOD4, TMT1A, TNFRSF11A, TNFRSF17, TNS1, TPCN1, TRAIP, TREM2, TRIM33, TRPC6, TRPM6, TSKU,
TTYH2, TTYH3, UBE2Q2, UBR3, UCHL1, ULBP2, UPK1B, UPK3B, USP49, UST, VANGL2, VEGFA, VEZT, VPS13D, VSIG2, VSIG4, WNT2B, WNT5A, WSCD1, YIF1B, YPEL1, ZBTB46, ZFP36L1, ZFP90, ZKSCAN7,
ZNF10, ZNF20, ZNF334, ZNF354C, ZNF384, ZNF391, ZNF407, ZNF500, ZNF559, ZNF624, ZNF692, ZNF700, ZNF879, ZP3

Study: GSE156701
